Organism: Homo sapiens
Source: Enrichr library GWAS Catalog 2025
Set type: genes mapped to variants associated with a trait
Resource: https://www.ebi.ac.uk/gwas

Genes (265):
A1CF, ABCA1, ABCA6, ABCB11, ABCB4, ABCG8, ABHD12, ABO, ABRACL, ACADSB, ACSM6, ACVR1C, ADGRL2, ADH1B, AFF1, ALDH1A2, ALK, AP2S1, APOB, APOC1, APOC2, APOE, APOH, AQP9, ARID1B,
ASAH2B, ASGR1, ATP5MF-PTCD1, ATXN2, B4GALNT3, BABAM2, BANF2, BUD13, CCDC93, CCND2, CDC42BPA, CELSR2, CETP, CHD6, CIART, CILP2, CLASP1, CLEC17A, CMTM6, CNGB1, CNIH3, COBLL1, COL4A2, CSGALNACT1, CSNK1G3,
CUX2, CYP2A6, CYP2C8, CYP7A1, CYSTM1, DENND4C, DHODH, DLGAP4, DMTN, DMWD, DNAH10, DNAH11, DNAJC13, DOCK7, DTX3L, DYNC1LI1, EHBP1, EVI5, FADS2, FAM117B, FBLN1, FBRSL1, FBXO42, FRK, FSHR,
FUT2, GALNT6, GAS6, GCC2, GCKR, GPAM, GPCPD1, GSK3B, H1-5, H3-3B, HAPLN4, HAVCR1, HBB, HBS1L, HERPUD1, HFE, HGFAC, HK1, HLA-DQA1, HLA-DQA2, HLA-DQB1, HMGCR, HNF1A, HNF4A, HP,
HPR, HS1BP3, HYDIN, IFT46, IGSF23, IL38, INSIG2, INTS10, ITGA1, ITSN2, JMJD1C, KANK2, KCNK9, KCNS3, KDF1, KIF13B, L3MBTL3, LAMC2, LCA5L, LDLR, LIMA1, LIPC, LIPG, LITAF, LMAN1L,
LPA, LPL, LRRK2, MACO1, MAFB, MAGI2, MECR, MIDEAS, MITF, MLXIPL, MRPL11, MTARC1, MTRES1, MTX1, MVK, N4BP2L1, NAA40, NECTIN2, NF1, NFE2L3, NPC1L1, NPEPPS, NR1H4, NYNRIN, OGDH,
OIT3, OVOL2, PCSK5, PCSK9, PDE4C, PDGFD, PELO, PGS1, PIGV, PIM1, PKD2L1, PKN3, PLEC, PLPP3, PLTP, PLXND1, PMFBP1, PNLIPRP2, POP7, POR, PPP2R5E, PPP6R2, PRMT6, PRPF3, PRR36,
PRSS16, PSRC1, PUM2, PXK, PZP, R3HDM2, RAB21, RAB2A, RAI1, RDH14, RHCE, RP1, RPH3A, RSPO3, SCARB1, SDCBP, SECISBP2L, SERPINA1, SERTAD2, SLC17A8, SLC22A1, SLC22A5, SLC25A17, SLC39A8, SMARCA4,
SNN, SNRPC, SNX5, SOCS4, SORT1, SPC24, SPTLC3, SPTY2D1, ST3GAL4, STAG1, STAT5A, STX1B, SYNJ2BP-COX16, TBL2, TCEA2, TCEA3, TCF12, TDRD15, THOP1, TIMD4, TM6SF2, TMEM17, TMEM70, TMPRSS11E, TNFAIP1,
TNK2, TOM1, TRAM2, TRIB1, TRIM2, TRIM31, TRIM5, TRPS1, TTC9, TXNDC16, TXNL4B, UBASH3B, UBXN2B, UGT1A1, UGT1A10, UGT1A3, UGT1A4, UGT1A5, UGT1A6, UGT1A7, UGT1A8, UGT1A9, UGT2B15, UNK, USP28,
VLDLR, VTN, WASHC4, WWP2, XPNPEP3, XRCC1, YPEL5, ZFPM1, ZHX3, ZNF329, ZNF529, ZNF618, ZPR1, ZRANB3, ZSCAN31

Gene set: LOW DENSITY LIPOPROTEIN CHOLESTEROL LEVELS
